Organism: Homo sapiens
Source: miEAA, NPInter precursor

microRNAs (1):
- hsa-mir-320a

microRNA set: ITFG3
